GO term: microtubule organizing center
Species: Candida dubliniensis CD36
Database: Gene Ontology annotations
Description: An intracellular structure that can catalyze gamma-tubulin-dependent microtubule nucleation and that can anchor microtubules by interacting with their minus ends, plus ends or sides.
Identifier: GO:0005815
Synonyms: microtubule organising centre; MTOC
Parent terms: is a cellular anatomical structure; part of microtubule cytoskeleton
Child terms with annotated genes: equatorial microtubule organizing center (3); gamma-tubulin complex (4); spindle pole body (31); interphase microtubule organizing center (2)
Aspect: cellular component
Evidence codes: IEA electronic annotation

Genes annotated directly (3):
- CD36_32280 (uncharacterized protein): located in, IEA
- CD36_46550 (uncharacterized protein): located in, IEA
- SPC98 (Spc98p): located in, IEA

Further genes annotated to more specific terms (30):
BUB1, BUB2, CD36_10560, CD36_16295, CD36_29310, CD36_34770, CD36_60210, CD36_87040, CDC15, CDC28, CDC5, CKA1, CLB2, CLB4, CMD1, DBF2, HRR25, IQG1, KIN3, MAD2, MOB1, MYO1, NUF2, SEC2, SEC4,
SMT3, SOG2, TEM1, TUB4, VPS22
